chr10 65291204 65291447
Rattus norvegicus, miEAA, miRBase Cluster precursor

microRNAs (2):
- rno-mir-144
- rno-mir-451
